# Kawasaki disease

Organism: Homo sapiens
Source: Alliance of Genome Resources disease annotations
Evidence codes: IAGP association of genotype and phenotype; IDA direct assay; IEP expression pattern

A lymphadenitis characterized by swelling of cervical lymph nodes in infants and young children and inflammation of medium-sized blood vessels and that symptoms of fever, congestion of ocular conjunctivae, reddening of lips, reddening of oral cavity, protuberance of tongue papillae and edema of extremities.

Associated genes (24):
- CCR5 (C-C motif chemokine receptor 5): implicated, IAGP PMID:20628649; IAGP PMID:15962231; IAGP PMID:17672867
- BTNL2 (butyrophilin like 2): implicated, IAGP PMID:19882345
- NPPB (natriuretic peptide B): marker, IEP PMID:21410593
- TIMP1 (TIMP metallopeptidase inhibitor 1): marker, IEP PMID:12626459
- MBL2 (mannose binding lectin 2): implicated, IAGP PMID:15144709
- HP (haptoglobin): marker, IEP PMID:20957478
- HSPA1L (heat shock protein family A (Hsp70) member 1 like): implicated, IAGP PMID:23870089
- TLR4 (toll like receptor 4): marker, IEP PMID:18353240
- CCR2 (C-C motif chemokine receptor 2): implicated, IAGP PMID:17672867
- SELP (selectin P): marker, IEP PMID:20079717
- IL1B (interleukin 1 beta): marker, IEP PMID:8777922
- MMP9 (matrix metallopeptidase 9): marker, IEP PMID:12626459
- IL18 (interleukin 18): implicated, IAGP PMID:19288449; IAGP PMID:18484687 | marker, IEP PMID:15345916
- HSPA1A (heat shock protein family A (Hsp70) member 1A): implicated, IAGP PMID:23870089
- CRP (C-reactive protein): implicated, IAGP PMID:18710885
- CLU (clusterin): marker, IEP PMID:23956692
- CD40LG (CD40 ligand): implicated, IDA PMID:12563087
- FLT1 (fms related receptor tyrosine kinase 1): marker, IEP PMID:11839635
- ADIPOQ (adiponectin, C1Q and collagen domain containing): marker, IEP PMID:16982510
- TNF (tumor necrosis factor): implicated, IDA PMID:14703611; IAGP PMID:14744383; IAGP PMID:18710885 | marker, IEP PMID:8777922
- VEGFA (vascular endothelial growth factor A): implicated, IAGP PMID:15470196
- AGER (advanced glycosylation end-product specific receptor): marker, IEP PMID:22337222
- HMGB1 (high mobility group box 1): marker, IEP PMID:18720262
- CD40 (CD40 molecule): implicated, IAGP PMID:22645426

Shown not to apply (1):
- HMOX1 (heme oxygenase 1): not implicated, IAGP PMID:14521259

Identifier: DOID:13378
Synonyms: acute febrile MCLS; acute febrile mucocutaneous lymph node syndrome; infantile polyarteritis; Kawasaki's disease; Kawasaki syndrome; KD
Parent terms: is a lymphadenitis; is a syndrome; is a vasculitis; is a vascular skin disease
